# Hypodontia-dysplasia of nails syndrome

Organism: Homo sapiens
Source: Orphanet rare diseases and associated genes

Hypodontia-nail dysplasia syndrome is a form of ectodermal dysplasia.

Associated genes (1):
- MSX1 (msh homeobox 1): disease-causing germline mutation(s), PMID:11369996

Identifier: ORPHA:2228
Parent terms: is a Ectodermal dysplasia syndrome; is a Malformation syndrome with odontal and/or periodontal component; is a Genetic malformation syndrome with odontal and/or periodontal component
